PD190696
Homo sapiens, Probes & Drugs

Targets (6):
- SCN1A (sodium voltage-gated channel alpha subunit 1): biochemical pActivity 6.67; cellular pActivity 6.67
- SCN2A (sodium voltage-gated channel alpha subunit 2): biochemical pActivity 6.83; cellular pActivity 6.83
- SCN3A (sodium voltage-gated channel alpha subunit 3): biochemical pActivity 6.53; cellular pActivity 6.54
- SCN5A (sodium voltage-gated channel alpha subunit 5): biochemical pActivity 4.82; cellular pActivity 4.82
- SCN8A (sodium voltage-gated channel alpha subunit 8): biochemical pActivity 6.29; cellular pActivity 6.29
- SCN9A (sodium voltage-gated channel alpha subunit 9): biochemical pActivity 7.48; cellular pActivity 7.51
